Organism: Homo sapiens
Source: Harmonizome dataset DisGeNET Gene-Disease Associations
Set type: disease
Association: gene-disease associations curated from genetic association studies
Measurement: genetic association by data aggregation from genome-wide association and other genetic association studies

Genes (83):
EPCAM TNFRSF1B TLR4 ARSI SLC16A4 SERPINF1 GLB1 ABCB1 TNFRSF10D CD86 MT-CO2 SLC17A5 VEGFA DDX53 XCL2 HSPD1 CCR4 TEK LPAR2 EGFR CXCL8 FHIT IL6 TMED7-TICAM2 ERBB2
CXCL10 CTLA4 CARTPT CCR6 CD80 HCN2 HAVCR2 AREG IL4 PSMD9 ITPR1 IFI27 SEPTIN9 LEP SOD2 HBEGF SLC47A1 GAL TICAM2 ALB TBC1D9 LPAR1 CXCL12 MAGEA3 CD9
MCC HGF PTGS2 CFLAR HLA-G PNPLA2 MUC16 POSTN TGFB1 TP53 XCL1 CCR10 TNF IL2 ITPR2 TNFSF10 DCTN6 AKIRIN2 ZNRD2 CD44 KDR CD24 SERPINA1 ZBTB7A IFNB1
TMED7 ITPR3 CXCR3 IL10 HSPA14 SLC16A3 FGFR2 SHOX2

Gene set: Malignant Ascites
Link: https://www.disgenet.org/browser/0/1/0/C0220656
